Organism: Mus musculus
Source: Alliance of Genome Resources disease annotations
Evidence codes: IEA electronic annotation

Associated genes (1):
- Gata1 (GATA binding protein 1): implicated via orthology, IEA based on GATA1 (Hsa)

Disease: myeloid leukemia associated with Down Syndrome
An acute megakaryocytic leukemia occurring in children with Down syndrome and that has material basis in mutation in the GATA1 gene.
Identifier: DOID:0080798
Synonyms: ACUTE MEGAKARYOBLASTIC LEUKEMIA IN DOWN SYNDROME; megakaryoblastic leukemia of Down syndrome
Parent terms: is a Down syndrome; is a syndrome; is a acute megakaryocytic leukemia
